Organism: Canis lupus familiaris
Source: Gene Ontology annotations
Aspect: cellular component
Evidence codes: IBA biological aspect of ancestor; IEA electronic annotation; ISS sequence or structural similarity

Genes annotated directly (5):
- CD34 (CD34 molecule): located in, IEA; ISS
- TEX14: is active in, IBA | located in, IEA
- LOC100684931: is active in, IBA | located in, IEA
- UNC119 (unc-119 lipid binding chaperone): is active in, IBA | located in, IEA; ISS
- KLHDC8B (kelch domain containing 8B): is active in, IBA | located in, IEA

Genes annotated directly: located in, IEA (22):
TUBB4A, RMDN3, KLHL22, APC2, ARL13B, ANAPC7, EML4, TPX2, TUBB3, DCTN1, IFT43, KIF23, KIAA1143, MICAL1, RBM44, CDC7, TUBB1, RAB35, PCIF1, KIF18A, MTUS2, DPYSL2

GO term: intercellular bridge
A direct connection between the cytoplasm of two cells that is formed following the completion of cleavage furrow ingression during cell division. They are usually present only briefly prior to completion of cytokinesis. However, in some cases, such as the bridges between germ cells during their development, they become stabilised.
Identifier: GO:0045171
Parent terms: is a cellular anatomical structure
